# rrm2

Organism: Homo sapiens
Source: Harmonizome dataset GeneRIF Biological Term Annotations
Set type: biological term
Association: gene-biological term associations from literature-supported statements describing functions of genes
Measurement: association by literature curation

ribonucleotide reductase M2. This gene encodes one of two non-identical subunits for ribonucleotide reductase. This reductase catalyzes the formation of deoxyribonucleotides from ribonucleotides. Synthesis of the encoded protein (M2) is regulated in a cell-cycle dependent fashion. Transcription from this gene can initiate from alternative promoters, which results in two isoforms that differ in the lengths of their N-termini. Related pseudogenes have been identified on chromosomes 1 and X. [provided by RefSeq, Sep 2009] (NCBI Entrez Gene Database, 6241)

Genes (20):
BCL2, BRCA1, CCNF, EIF4G1, ERCC1, KRAS, MMP9, NFKB1, PABPC1, PLAU, RBM5, RRM1, RRM2, RRM2B, SRSF1, TARDBP, THBS1, TIA1, TIAL1, VEGFA
